Compound: Garenoxacin
Species: Homo sapiens
Database: DSigDB
Evidence: PubChem bioassay activity

Targets (1):
- GLS (glutaminase): Potency 12.5893 uM
